Organism: Homo sapiens
Source: CellMarker 2.0
Tissue: Liver
Condition: Liver Cancer

Marker genes (1):
- PTPRC (protein tyrosine phosphatase receptor type C): reported as CD45; experiment (PMID 32113157)

Cell type: Leukocyte, Liver, Liver Cancer
Cell Ontology: CL:0000738
Papers: Classification of primary liver cancer with immunosuppression mechanisms and correlation with genomic alterations. EBioMedicine 2020 (PMID 32113157)
